Organism: Homo sapiens
Source: Harmonizome dataset GDSC Cell Line Gene Expression Profiles
Set type: cell line
Association: gene-cell line associations by differential expression of gene across cell lines
Measurement: gene expression by microarray

High expression (157):
PLA2G12A, MYL7, GPC5, GPALPP1, TTC13, GRID2, USP27X, PDE11A, ASPM, GRM5, REC8, PODXL, PYGM, TNNI1, ATP7B, AMHR2, NUP133, ORC3, HOXD3, CECR7, PFDN1, RASSF3, STIP1, GABRA2, WT1,
RAD51C, NUP160, ASH2L, SNCAIP, LOC284244, HDDC2, CCDC59, WNT2B, TNNT2, NEK7, PAAF1, CRB1, UCHL5, EMC2, PLAC1, AASDHPPT, PALS1, CPB1, ALDH1A2, TMEM14A, ZFPM2, PQBP1, SEC24B, LRP2, NOAZFP,
CLCN5, CDC23, SEC63, COL2A1, TERF1, PCMTD2, RRP15, OLFML1, RAB3GAP2, DMD, MRPS7, HDAC2, SLC7A7, KDM6A, SCRG1, RAB33A, HAS1, AMZ2, GPC3, USP6, EDNRA, TLK2, HOXD4, ZW10, GRIK2,
ANKRD46, TOGARAM1, CLIC5, LTN1, MEIS2, BNC1, DYNC2H1, THYN1, CNOT7, ADGRL3, MRPL22, MAP4K3, DCN, ARHGAP28, AFDN, UBE2V2, ARID4B, ALG8, XPA, SNRPC, NVL, UFL1, CBX1, TRAPPC2L, ETF1,
IK, NHERF4, MGAT4C, MKS1, NTSR2, SMNDC1, FRMD4B, GATA4, WT1-AS, DDX25, XPO7, NPR1, U2AF1, LIN28A, EMX2, UVRAG, SUPT20H, PRPF39, SAP30BP, SOS2, PKP2, USP9Y, TJP1, BBS9, WWC2,
NOL11, FRAS1, LY6H, CAPN6, RSF1, LEPROTL1, MAK16, MC5R, HNRNPA0, SNX2, NEO1, TMEM135, HOXD9, HOXA6, CLDN6, PLCE1, CRY1, ATP2B1, GMFB, TBC1D12, SENP6, FES, CFI, ADGRG6, CNIH1,
LRRC1, MRPL58, CBR4, DOP1A, CDC73, CUL5, TOMM20

Low expression (240):
GOLGA4, SLC35D1, FLJ11292, COPG1, MT1M, TAPBPL, TCL6, TMCC1, COLGALT1, ZNF544, CLCA1, MBD4, TRIM32, TNC, OXCT1, ALDH1L1, RNPEPL1, ZBTB7A, SPRR1A, MTF1, NDE1, GLA, NT5DC3, IFIT3, CD200,
MSC, GNAT3, ARSD, HLA-B, RHCG, NAP1L4, FOXF1, CMPK1, ZNF205, TAP1, NKX3-2, GADD45G, H2AC14, PYY, HP1BP3, SERPINB3, OR2S2, SLC66A2, SLC66A1, IRF3, LAMP3, POLM, AADAC, DNASE2, FBXL8,
ANXA4, TNFRSF14, LMO2, CAP1, SCT, CDC42, EML2, COL7A1, IGLV6-57, JUNB, ZC3HAV1, LRRFIP1, SCGB1A1, MOGAT2, BCL2A1, NRIP3, SNU13, ALS2CL, ZSCAN5A, HEY1, LHX2, SFMBT1, PHF11, MYO9B, KCNH7,
FAR2, DUOX1, GPR4, HLA-C, POM121, CDKN2D, FOXJ3, KLF13, TFIP11, SLC1A6, BAX, ELL, SLC2A6, RAPSN, ABHD3, AKAP8, PHLDA2, RGS1, IL17B, COX6B1, IGHG1, PSG5, SH3BGRL3, CLIC2, PRKCE,
REL, MGLL, PACSIN3, CAPN10, IRF2, BCAP29, TRIOBP, CFLAR, GUCY2D, PRRG4, CD86, HLA-G, HUS1, SPARCL1, TMEM9B, BRPF1, BAAT, VNN2, NDUFB7, SYMPK, RCAN3, TTC17, CCKBR, FRS3, CFTR,
ITGB7, FUT4, KIAA0513, KLHL21, SLC35E1, LUZP4, SRD5A1, HEMK1, WNT1, KIF3B, PSORS1C2, CPA4, ASTE1, KCNQ4, ANKRD12, OPN3, CDK10, HSP90AA1, PCDH12, ADH1B, NAGLU, KCTD13, NRG2, C1QB, FSCN3,
DVL1, ZNF224, GKN1, ZNF440, TBX5, PDE1C, BLCAP, APBA3, ATAD3A, MEF2D, G0S2, HCN2, SKIL, LAD1, DLG3, SLC8B1, GMIP, OXNAD1, SSTR5, GLTP, GNA15, DCLRE1B, LZTS1, TACR1, LHPP,
HAS2, UPP1, MX2, GTF2H3, IL2RG, SUN2, SZT2, COQ6, WIPI1, SBNO2, CST4, TRAPPC12, GPX4, ONECUT1, CASP10, CRYZ, LRIG1, PTER, OLFM4, INSR, KCND1, TRAPPC9, ITPK1, BTK, MPO,
COL8A1, DCC, TESK2, TMEM62, CTTNBP2NL, TBC1D9B, MTARC2, SNTA1, CRYBG1, HMG20B, ZNF576, TMEM156, CLPTM1, CLEC2B, TRIM62, DIP2A, APOA1, MYO1E, CLUH, IL27RA, PARVB, ADRB1, TNFRSF10D, HCG4B, AMPH,
PNKP, TYK2, PARP12, CABIN1, IFNA6, CASR, ADAM28, ALG12, SIGLEC15, ABHD11, YIPF2, IER2, GJB3, MYD88, PLAAT2

Set: NB7
Human neuroblastoma cell line. (BRENDA Tissue and Enzyme Source Ontology, BTO_0003439)
